# MS and Cancers

Organism: Homo sapiens
Source: Enrichr library Enrichr Users Contributed Lists 2020
Set type: gene lists contributed by users
Resource: https://maayanlab.cloud/Enrichr

Genes (45):
- NFKBIZ (NFKB inhibitor zeta)
- TENM3 (teneurin transmembrane protein 3)
- THADA (THADA armadillo repeat containing)
- PVT1 (Pvt1 oncogene)
- FOXO3 (forkhead box O3)
- MMP8 (matrix metallopeptidase 8)
- HHEX (hematopoietically expressed homeobox)
- SYK (spleen associated tyrosine kinase)
- TLL1 (tolloid like 1)
- HLA-DRA (major histocompatibility complex, class II, DR alpha)
- YWHAG (tyrosine 3-monooxygenase/tryptophan 5-monooxygenase activation protein gamma)
- PTGER4 (prostaglandin E receptor 4)
- HS3ST2 (heparan sulfate-glucosamine 3-sulfotransferase 2)
- HSPB1 (heat shock protein family B (small) member 1)
- HLA-DRB1 (major histocompatibility complex, class II, DR beta 1)
- ZMIZ1 (zinc finger MIZ-type containing 1)
- TNFRSF1A (TNF receptor superfamily member 1A)
- CYP24A1 (cytochrome P450 family 24 subfamily A member 1)
- BTNL2 (butyrophilin like 2)
- NCKAP5 (NCK associated protein 5)
- ZBTB46 (zinc finger and BTB domain containing 46)
- HLA-DQA2 (major histocompatibility complex, class II, DQ alpha 2)
- MYNN (myoneurin)
- HLA-DQB1 (major histocompatibility complex, class II, DQ beta 1)
- GPC5 (glypican 5)
- USP31 (ubiquitin specific peptidase 31)
- HLA-DRB3 (major histocompatibility complex, class II, DR beta 3)
- VTI1A (vesicle transport through interaction with t-SNAREs 1A)
- MMP10 (matrix metallopeptidase 10)
- KIF1B (kinesin family member 1B)
- HLA-DRB5 (major histocompatibility complex, class II, DR beta 5)
- SPEF2 (sperm flagellar and cilia associated 2)
- HLA-DRB4 (major histocompatibility complex, class II, DR beta 4)
- EXOC6 (exocyst complex component 6)
- CSMD1 (CUB and Sushi multiple domains 1)
- HLA-DQB2 (major histocompatibility complex, class II, DQ beta 2)
- PDE4A (phosphodiesterase 4A)
- PKIA (cAMP-dependent protein kinase inhibitor alpha)
- HLA-DQA1 (major histocompatibility complex, class II, DQ alpha 1)
- BICD1 (BICD cargo adaptor 1)
- CBLN2 (cerebellin 2 precursor)
- ZFP36L1 (ZFP36 like 1 zinc finger CCCH-type)
- IL12B (interleukin 12B)
- TAGAP (T cell activation RhoGTPase activating protein)
- CLSTN2 (calsyntenin 2)
